intracellular pH reduction
Homo sapiens, Harmonizome dataset GO Biological Process Annotations 2025

Any process that reduces the internal pH of a cell, measured by the concentration of the hydrogen ion. (Gene Ontology, GO_0051452)

Link: http://amigo.geneontology.org/amigo/term/GO:0051452
Set type: biological process
Association: gene-biological process associations from curated gene annotations
Measurement: association by literature curation

Genes (32):
- ATP6AP1 (ATPase H+ transporting accessory protein 1)
- ATP6AP2 (ATPase H+ transporting accessory protein 2)
- ATP6V0A1 (ATPase H+ transporting V0 subunit a1)
- ATP6V0A2 (ATPase H+ transporting V0 subunit a2)
- ATP6V0A4 (ATPase H+ transporting V0 subunit a4)
- ATP6V0B (ATPase H+ transporting V0 subunit b)
- ATP6V0C (ATPase H+ transporting V0 subunit c)
- ATP6V0D1 (ATPase H+ transporting V0 subunit d1)
- ATP6V0D2 (ATPase H+ transporting V0 subunit d2)
- ATP6V0E1 (ATPase H+ transporting V0 subunit e1)
- ATP6V0E2 (ATPase H+ transporting V0 subunit e2)
- ATP6V1A (ATPase H+ transporting V1 subunit A)
- ATP6V1B1 (ATPase H+ transporting V1 subunit B1)
- ATP6V1B2 (ATPase H+ transporting V1 subunit B2)
- ATP6V1D (ATPase H+ transporting V1 subunit D)
- ATP6V1F (ATPase H+ transporting V1 subunit F)
- ATP6V1H (ATPase H+ transporting V1 subunit H)
- CLCN3 (Cl-/H+ antiporter 3)
- DMXL1 (Dmx like 1)
- DMXL2 (Dmx like 2)
- GPHRA (golgi pH regulator A)
- RAB20 (RAB20, member RAS oncogene family)
- RAB38 (RAB38, member RAS oncogene family)
- RAB39A (RAB39A, member RAS oncogene family)
- RAB7A (RAB7A, member RAS oncogene family)
- RNASEK (ribonuclease K)
- SLAMF8 (SLAM family member 8)
- SLC11A1 (solute carrier family 11 member 1)
- SLC4A7 (solute carrier family 4 member 7)
- TCIRG1 (T cell immune regulator 1, ATPase H+ transporting V0 subunit a3)
- TMEM9 (transmembrane protein 9)
- TPCN2 (two pore segment channel 2)
